Organism: Homo sapiens
Source: Harmonizome dataset HMDB Metabolites of Enzymes
Set type: metabolite
Association: protein-metabolite associations by manual literature curation
Measurement: association by literature curation

Genes (77):
- ABCB4 (ATP binding cassette subfamily B member 4)
- APOA5 (apolipoprotein A5)
- ARFGAP1 (ARF GTPase activating protein 1)
- ATP10A (ATPase phospholipid transporting 10A (putative))
- ATP10B (ATPase phospholipid transporting 10B (putative))
- ATP10D (ATPase phospholipid transporting 10D (putative))
- ATP11A (ATPase phospholipid transporting 11A)
- ATP11B (ATPase phospholipid transporting 11B (putative))
- ATP11C (ATPase phospholipid transporting 11C (ATP11C blood group))
- ATP8A1 (ATPase phospholipid transporting 8A1)
- ATP8A2 (ATPase phospholipid transporting 8A2)
- ATP8B1 (ATPase phospholipid transporting 8B1)
- ATP8B2 (ATPase phospholipid transporting 8B2)
- ATP8B3 (ATPase phospholipid transporting 8B3)
- ATP8B4 (ATPase phospholipid transporting 8B4 (putative))
- ATP9A (ATPase phospholipid transporting 9A)
- BDH1 (3-hydroxybutyrate dehydrogenase 1)
- CEPT1 (choline/ethanolamine phosphotransferase 1)
- CHKA (choline kinase alpha)
- CHPT1 (choline phosphotransferase 1)
- CLC (Charcot-Leyden crystal galectin)
- LCAT (lecithin-cholesterol acyltransferase)
- LPCAT1 (lysophosphatidylcholine acyltransferase 1)
- LPCAT2 (lysophosphatidylcholine acyltransferase 2)
- LPCAT3 (lysophosphatidylcholine acyltransferase 3)
- LRAT (lecithin retinol acyltransferase)
- LYPLA1 (lysophospholipase 1)
- LYPLA2 (lysophospholipase 2)
- MOGAT2 (monoacylglycerol O-acyltransferase 2)
- PCTP (phosphatidylcholine transfer protein)
- PCYT1A (phosphate cytidylyltransferase 1A, choline)
- PCYT1B (phosphate cytidylyltransferase 1B, choline)
- PEBP1 (phosphatidylethanolamine binding protein 1)
- PEBP4 (phosphatidylethanolamine binding protein 4)
- PEMT (phosphatidylethanolamine N-methyltransferase)
- PITPNA (phosphatidylinositol transfer protein alpha)
- PITPNB (phosphatidylinositol transfer protein beta)
- PITPNM1 (phosphatidylinositol transfer protein membrane associated 1)
- PITPNM2 (phosphatidylinositol transfer protein membrane associated 2)
- PITPNM3 (PITPNM family member 3)
- PLA2G10 (phospholipase A2 group X)
- PLA2G12A (phospholipase A2 group XIIA)
- PLA2G12B (phospholipase A2 group XIIB)
- PLA2G15 (phospholipase A2 group XV)
- PLA2G1B (phospholipase A2 group IB)
- PLA2G2A (phospholipase A2 group IIA)
- PLA2G2C (phospholipase A2 group IIC)
- PLA2G2D (phospholipase A2 group IID)
- PLA2G2E (phospholipase A2 group IIE)
- PLA2G2F (phospholipase A2 group IIF)
- PLA2G3 (phospholipase A2 group III)
- PLA2G4A (phospholipase A2 group IVA)
- PLA2G4B (phospholipase A2 group IVB)
- PLA2G4C (phospholipase A2 group IVC)
- PLA2G4D (phospholipase A2 group IVD)
- PLA2G4E (phospholipase A2 group IVE)
- PLA2G4F (phospholipase A2 group IVF)
- PLA2G5 (phospholipase A2 group V)
- PLA2G6 (phospholipase A2 group VI)
- PLB1 (phospholipase B1)
- PLCD3 (phospholipase C delta 3)
- PLD1 (phospholipase D1)
- PLD2 (phospholipase D2)
- PLD3 (phospholipase D family member 3)
- PLD4 (phospholipase D family member 4)
- PLD6 (phospholipase D family member 6)
- PLSCR1 (phospholipid scramblase 1)
- PLSCR2 (phospholipid scramblase 2)
- PLSCR3 (phospholipid scramblase 3)
- PLSCR4 (phospholipid scramblase 4)
- PLSCR5 (phospholipid scramblase family member 5)
- PLTP (phospholipid transfer protein)
- PNPLA6 (patatin like domain 6, lysophospholipase)
- PTDSS1 (phosphatidylserine synthase 1)
- SCGB1A1 (secretoglobin family 1A member 1)
- SGMS1 (sphingomyelin synthase 1)
- SGMS2 (sphingomyelin synthase 2)

Gene list: PC(20:5(5Z,8Z,11Z,14Z,17Z)/22:1(13Z))
Link: http://www.hmdb.ca/metabolites/HMDB08513
